Organism: Homo sapiens
Source: DisGeNET, all sources
Class: Clinical Attribute

Score 0.1 to 0.3 (507):
ABO, ACOX1, ADCY3, ADRB1, AGT, AKT2, AMPD3, ANGPT2, ANK2, ANK3, APOA1, APOH, BMAL1, ZFHX3, ATP12A, ATP2B1, BCKDHB, BDNF, ZFP36L1, CACNA1C, CACNA1D, CACNB2, CAPZA1, CCKBR, CDH13,
CDH18, CDK6, CDKN1B, CLGN, CLCN6, COL4A2, COL9A3, CREB1, CSK, CSNK1G3, CTBP2, CYP2C19, CYP11B2, CYP17A1, CYP21A2, CYP27A1, DACH1, DGKB, DAPK1, DBH, ACE, DPEP1, DPYSL2, EBF1, CELSR2,
ELAVL3, ENPEP, ERG, ESR1, MECOM, EVX1, FBN2, EFEMP1, FES, FGF5, FN1, FRK, GABBR1, GATA2, GBA1LP, GCKR, GDF10, GML, GNAO1, GNAS, GNB1, GPR20, GRB10, GRM7, GTF2I,
GUCY1A1, HFE, HLA-DQA1, HLA-DQA2, HLA-DQB2, HOXA3, HOXA11, HOXB7, HOXC4, HOXC5, HOXD3, HSPA4, HTR4, IGFBP3, IGFBP7, INSR, ITGB5, ITPK1, KCNB1, KCNK3, KCNMA1, LAMC1, LIPC, FADS1, LMO1,
LSP1, LYN, MAP4, MDM4, BORCS8-MEF2B, MMP14, MOV10, MSRA, MTHFR, MUC1, MYH6, MYL3, MYO9B, NFATC2, NFATC4, NGF, NOS3, CCN3, NPPA, NPR3, OPA1, OPRM1, FURIN, PAM, PAX2,
PAX6, PBX1, CHMP1A, CDK17, PFKFB2, PIGC, PKHD1, PLCG1, PLOD1, POU2F1, PPL, PRKCA, PRKCE, MAPK4, PSMA1, PTK2, PTPRD, PTPRN2, RAPSN, RGS7, RYK, ATXN2, ATXN7, SIPA1, SLC2A4,
SLC7A1, SLC7A2, SLC8A1, SLC22A5, SLIT1, STAT3, STK3, TAP2, TBX2, TCEA2, TCF7L2, TGFB2, GPR137B, TNS1, TNXB, TP53, TRPC4, UBE2D3, UMOD, VARS1, WNT2B, WNT9A, YES1, ZKSCAN1, SLC30A3,
SLMAP, BAG6, SLC14A2, CDC42BPA, PIK3R3, PIAS1, KLF7, PDE5A, TNFSF12, PABPC4, DLEU2, ALDH1A2, ZPR1, BTRC, BAZ1B, PKD2L1, CACNA2D2, NHERF2, FADS2, PIGL, SLC4A7, BAG3, NCOR2, HDAC4, IP6K1,
ARHGEF17, GAB2, CEP170, MRC2, SH2B3, SCAMP2, CERT1, UST, MBNL2, PLXNC1, SORBS3, KLF2, BTN3A3, CFDP1, HAX1, SEMA3C, FBLN5, PROCR, TSBP1, POLD3, PLK2, SLC17A3, SDCCAG8, PDE10A, SLC22A7,
EHMT2, FERMT2, WWP2, HSF2BP, DNAJB4, CD160, ADAMTS7, PXMP4, MRAS, PUF60, ZNF652, COBLL1, MLXIP, CEP164, BTBD3, EPN2, SORCS3, MAPKBP1, SNRNP200, SWAP70, RRP1B, ZNF423, TNRC6B, EXOC6B, SIK2,
PLCB1, ASTN2, CAMTA1, TASOR, CUX2, NEDD4L, SIK3, MORC3, PSD4, PRKD3, KCNE4, ZNF318, DNM3, AUTS2, KIF26A, FAM162A, RGS17, MYEOV, PRELID1, CNTN6, RBMS3, SLCO3A1, CDH20, NOX4, HDGFL3,
PDE11A, MECR, LEF1, PLCE1, NIN, SLC25A37, RSRC1, PRKAG2, POLK, IP6K2, ANKFY1, ZC3HC1, VPS54, HDAC7, AZIN1, MAP3K20, TM6SF1, SEMA5B, RBM47, INO80, FBXL19, HYDIN, CNNM2, GIPC2, WBP1L,
PAQR5, ST7L, CASZ1, PINX1, ULK4, ZSCAN2, PHIP, BANK1, GPATCH2, ANO1, CRTAC1, SBNO1, ACOXL, YOD1, MAML3, SOX6, ZCCHC8, TENT5A, YEATS2, ARHGAP15, DNAH7, AKR1B10, RGL3, JPH2, ATP10A,
PPP4R3B, SENP7, SLC24A3, PLEKHH1, PLEKHG1, ARID1B, PDP2, MICAL3, PREX1, JCAD, DIP2B, SUGP1, ABHD17C, ZNF462, HIVEP3, NTN4, SENP2, GNB4, PIEZO2, TNN, PRDM16, SNX16, SLC39A8, NXN, FTO,
HAUS3, SH3TC2, MCPH1, THSD4, ATAD5, SVEP1, STN1, NAA25, CCDC33, EPC1, CPEB4, CCDC68, CMIP, ASXL3, SETD7, CLPB, APOLD1, COL21A1, SBF2, KIF18A, MXD3, SOX7, TLN2, TRAPPC9, ZNRF3,
LRRC8C, TRAF7, CHLSN, TMEM107, NAA38, ADO, COX14, RERG, NAV1, PHLDB2, FER1L5, ZFAND2A, CERS5, ADAMTSL1, PRDM6, HAUS8, ZNF101, FBXO17, ARAP2, BORCS7, CYB5D2, ZNF831, SLX4IP, ACMSD, TPRA1,
POC5, IRAK1BP1, DBH-AS1, SMCR8, OR51E1, ARHGAP42, PLEKHA7, NRG4, STARD6, HSCB, NEK10, FGD5, LINGO2, TDRD5, CST13P, TOGARAM2, SYNPO2, SCAMP5, METTL15, MYRFL, FCSK, WDR90, ALG1L1P, CABCOCO1, REEP3,
FBXL13, BEND7, SLC35F1, ZBTB38, EHBP1L1, NPNT, KANK3, FRMD3, PLCXD2, POC1B, H19, HECTD4, HNF1A-AS1, C1orf167, CCDC141, LINC01091, DCBLD1, HOXA-AS2, TAFA2, DCDC1, TMEM255B, POLN, MAST4, ACTL11P, OR5B12,
LRRC10B, PCNX3, EML6, TEX41, CASC15, CRIP3, VLDLR-AS1, TNFSF12-TNFSF13, EIF2AK4, CARINH, SULT1C3, PALM2AKAP2, GGNBP1, BDNF-AS, MIR4435-2HG, HNRNPA1L3, LRRC37A17P, MIR9-2HG, ZBTB44-DT, HRCT1, ANKDD1B, NBAT1, CDKN2B-AS1, ASTN2-AS1, CCNT2-AS1,
LINC00240, MEF2B, HOTTIP, LINC01602, RNF32-DT, LINC02398, MAILR, ADAMTS9-AS2, TARID, BORCS7-ASMT, TPTE2P5, EPN2-AS1, OBI1-AS1, SPEGNB, LINC01358, LINC01150, LINC02227, LINC01478, PRANCR, LIPC-AS1, LINC01762, LINC02292, TSBP1-AS1, LINC01752, LINC01339,
PIRAT1, APOA1-AS, LINC02356, LINC01808, ASIC4-AS1, MECOM-AS1, LINC02730

Disease: Diastolic blood pressure
UMLS: C0428883
